Organism: Drosophila melanogaster
Source: Alliance of Genome Resources curated wild-type expression

Genes expressed here (39):
- Amph (Amphiphysin): (embryonic stage 16, RNA in situ); (embryonic stage 15, RNA in situ); 2 more
- CG10208 (uncharacterized protein): (embryonic stage 13, RNA in situ); (embryonic stage 14, RNA in situ); 2 more
- CG10591 (uncharacterized protein): (embryonic stage 13, RNA in situ); (embryonic stage 14, RNA in situ); 2 more
- CG12075 (uncharacterized protein): (embryonic stage 16, RNA in situ); (embryonic stage 15, RNA in situ); 2 more
- CG1368 (uncharacterized protein): (embryonic stage 14, RNA in situ); (embryonic stage 16, RNA in situ); 2 more
- CG14626 (uncharacterized protein): (embryonic stage 13, RNA in situ); (embryonic stage 15, RNA in situ); 2 more
- CG3588 (uncharacterized protein): (embryonic stage 16, RNA in situ); (embryonic stage 14, RNA in situ); 2 more
- CG4115 (uncharacterized protein): (embryonic stage 13, RNA in situ); (embryonic stage 14, RNA in situ); 2 more
- CG42342 (uncharacterized protein): (embryonic stage 14, RNA in situ); (embryonic stage 15, RNA in situ); 2 more
- CG4576 (uncharacterized protein): (embryonic stage 13, RNA in situ); (embryonic stage 14, RNA in situ); 2 more
- CG9747 (uncharacterized protein): (embryonic stage 13, RNA in situ); (embryonic stage 14, RNA in situ); 2 more
- Chd64 (Chd64): (embryonic stage 13, RNA in situ); (embryonic stage 16, RNA in situ); 2 more
- cold (coiled): (embryonic stage 15, RNA in situ); (embryonic stage 14, RNA in situ); 2 more
- Cpr78Cb (Cuticular protein 78Cb): (embryonic stage 13, RNA in situ); (embryonic stage 16, RNA in situ); 2 more
- Dg (Dystroglycan): (embryonic stage 14, RNA in situ); (embryonic stage 15, RNA in situ); 2 more
- drm (drumstick): (embryonic stage 14, RNA in situ); (embryonic stage 13, RNA in situ); 2 more
- eya (eyes absent): (embryonic stage 15, RNA in situ); (embryonic stage 14, RNA in situ); 2 more
- fd96Cb (forkhead domain 96Cb): (embryonic stage 16, RNA in situ); (embryonic stage 14, RNA in situ); 2 more
- fj (four-jointed): (embryonic stage 15, RNA in situ); (embryonic stage 13, RNA in situ); 2 more
- ft (fat): (embryonic stage 15, RNA in situ); (embryonic stage 13, RNA in situ); 2 more
- how (held out wings): (embryonic stage 13, RNA in situ); (embryonic stage 14, RNA in situ); 2 more
- ken (ken and barbie): (embryonic stage 16, RNA in situ); (embryonic stage 13, RNA in situ); 2 more
- Lrt (Leucine-rich tendon-specific protein): (embryonic stage 15, RNA in situ); (embryonic stage 14, RNA in situ); 2 more
- milt (milton): (embryonic stage 14, RNA in situ); (embryonic stage 13, RNA in situ); 2 more
- nolo (no long nerve cord): (embryonic stage 16, RNA in situ); (embryonic stage 13, RNA in situ); 2 more
- odd (odd skipped): (embryonic stage 15, RNA in situ); (embryonic stage 13, RNA in situ); 2 more
- pyd (polychaetoid): (embryonic stage 14, RNA in situ); (embryonic stage 15, RNA in situ); 2 more
- Rab23 (Rab23): (embryonic stage 13, RNA in situ); (embryonic stage 16, RNA in situ); 2 more
- Rtnl1 (Reticulon-like1): (embryonic stage 15, RNA in situ); (embryonic stage 14, RNA in situ); 2 more
- Sdc (Syndecan): (embryonic stage 14, RNA in situ); (embryonic stage 16, RNA in situ); 2 more
- Sema5c (Semaphorin 5c): (embryonic stage 14, RNA in situ); (embryonic stage 15, RNA in situ); 2 more
- Sgsh (N-sulfoglucosamine sulfohydrolase): (embryonic stage 13, RNA in situ); (embryonic stage 14, RNA in situ); 2 more
- smash (smallish): (embryonic stage 13, RNA in situ); (embryonic stage 14, RNA in situ); 2 more
- tkv (thickveins): (embryonic stage 15, RNA in situ); (embryonic stage 13, RNA in situ); 2 more
- Tsp (Thrombospondin): (embryonic stage 16, RNA in situ); (embryonic stage 13, RNA in situ); 2 more
- Tsp42Eh (Tetraspanin 42Eh): (embryonic stage 15, RNA in situ); (embryonic stage 16, RNA in situ); 2 more
- Tsp42Ei (Tetraspanin 42Ei): (embryonic stage 15, RNA in situ); (embryonic stage 13, RNA in situ); 2 more
- tx (taxi): (embryonic stage 13, RNA in situ); (embryonic stage 14, RNA in situ); 2 more
- Ude (Uracil-DNA degrading factor): (embryonic stage 14, RNA in situ); (embryonic stage 15, RNA in situ); 2 more

Structure: embryonic ventral apodeme
Ventral halve of an embryonic apodeme. The discontinuity between dorsal and ventral halves is visible on a lateral view.
Identifier: FBbt:00005749
Parent terms: is a apodeme; is a ventral ectoderm derivative; part of embryonic ventral epidermis
